Organism: Mus musculus
Source: singleCellBase
Tissue: Pituitary

Markers, PMID 31444346 (1):
- Lhb (luteinizing hormone beta)

Markers, PMID 33373440 (2):
Gnrhr, Lhb

Cell type: Gonadotropes, Pituitary
Papers: Pioneer and nonpioneer factor cooperation drives lineage specific chromatin opening | Control of the Anterior Pituitary Cell Lineage Regulator POU1F1 by the Stem Cell Determinant Musashi
